TMPRSS4 (Homo sapiens): relations recorded in curated interaction databases

TMPRSS4 interacts with AAAS (BioGRID) [PMID 34709727]; ACOT9 (BioGRID) [PMID 34709727]; ACTN4 (BioGRID) [PMID 34709727]; ADAM15 (BioGRID) [PMID 34709727]; ADAM9 (BioGRID) [PMID 34709727]; ADPGK (BioGRID) [PMID 34709727]; AFG3L2 (BioGRID) [PMID 34709727]; AGPAT1 (BioGRID) [PMID 34709727]; AGPAT2 (BioGRID) [PMID 34709727]; AIF1L (BioGRID) [PMID 34709727]; ALG1 (BioGRID) [PMID 34709727]; ALG5 (BioGRID) [PMID 34709727]; ANKLE2 (BioGRID) [PMID 34709727]; ANO6 (BioGRID) [PMID 34709727]; APOB (BioGRID) [PMID 34709727]; APP (BioGRID) [PMID 34709727]; APRT (BioGRID) [PMID 34709727]; ARHGAP1 (BioGRID) [PMID 34709727]; ARL6IP5 (BioGRID) [PMID 34709727]; ATAD3B (BioGRID) [PMID 34709727]; ATP1B3 (BioGRID) [PMID 34709727]; ATP2A2 (BioGRID) [PMID 34709727]; ATP2B4 (BioGRID) [PMID 34709727]; ATP5PO (BioGRID) [PMID 34709727]; ATP6AP2 (BioGRID) [PMID 34709727].
TMPRSS4 interacts with ATRN (BioGRID) [PMID 34709727]; AUP1 (BioGRID) [PMID 34709727]; B4GAT1 (BioGRID) [PMID 34709727]; BCAP31 (BioGRID) [PMID 34709727]; BNIP3L (IntAct/BioGRID) [PMID 32296183]; BSG (BioGRID) [PMID 34709727]; BTN2A1 (BioGRID) [PMID 34709727]; BYSL (BioGRID) [PMID 34709727]; C2CD2L (BioGRID) [PMID 34709727]; CALML5 (BioGRID) [PMID 34709727]; CCDC115 (BioGRID) [PMID 34709727]; CD320 (BioGRID) [PMID 34709727]; CDH2 (BioGRID) [PMID 34709727]; CDIPT (BioGRID) [PMID 34709727]; CDK5RAP3 (BioGRID) [PMID 34709727]; CDKAL1 (BioGRID) [PMID 34709727]; CGRRF1 (BioGRID) [PMID 34709727]; CHML (BioGRID) [PMID 34709727]; CHMP7 (BioGRID) [PMID 34709727]; CHP1 (BioGRID) [PMID 34709727]; CHPF (BioGRID) [PMID 34709727]; CHPF2 (BioGRID) [PMID 34709727]; CISD2 (BioGRID) [PMID 34709727]; CLCN7 (BioGRID) [PMID 34709727]; CLEC7A (IntAct/BioGRID) [PMID 25416956].
TMPRSS4 interacts with CLGN (BioGRID) [PMID 34709727]; CLN6 (BioGRID) [PMID 34709727]; CLPTM1L (BioGRID) [PMID 34709727]; CLRN1 (IntAct/BioGRID) [PMID 32296183]; CNNM2 (BioGRID) [PMID 34709727]; CNNM3 (BioGRID) [PMID 34709727]; CNNM4 (BioGRID) [PMID 34709727]; COCH (BioGRID) [PMID 34709727]; COX15 (BioGRID) [PMID 34709727]; CRELD2 (BioGRID) [PMID 34709727]; CSNK1A1 (BioGRID) [PMID 34709727]; CSNK1D (IntAct) [PMID 32814053]; CTBP1 (BioGRID) [PMID 34709727]; CXCR4 (BioGRID) [PMID 34709727]; DDOST (BioGRID) [PMID 34709727]; DDX47 (BioGRID) [PMID 34709727]; DHCR24 (BioGRID) [PMID 34709727]; DHCR7 (BioGRID) [PMID 34709727]; DHRS7 (BioGRID) [PMID 34709727]; DNAJB11 (BioGRID) [PMID 34709727]; DNAJC1 (BioGRID) [PMID 34709727]; DNAJC7 (BioGRID) [PMID 34709727]; DNASE2 (BioGRID) [PMID 34709727]; DSC2 (BioGRID) [PMID 34709727]; DSC3 (BioGRID) [PMID 34709727].
TMPRSS4 interacts with ECE1 (BioGRID) [PMID 34709727]; ECPAS (BioGRID) [PMID 34709727]; EDEM3 (BioGRID) [PMID 34709727]; EIF2AK3 (BioGRID) [PMID 34709727]; EMC10 (BioGRID) [PMID 34709727]; EMC3 (BioGRID) [PMID 34709727]; EPCAM (BioGRID) [PMID 34709727]; EPHA4 (BioGRID) [PMID 34709727]; EPHA7 (BioGRID) [PMID 34709727]; EPHB4 (BioGRID) [PMID 34709727]; ERAL1 (BioGRID) [PMID 34709727]; ERLEC1 (BioGRID) [PMID 34709727]; ERLIN2 (BioGRID) [PMID 34709727]; ERVFRD-1 (IntAct/BioGRID) [PMID 32296183]; ETFA (BioGRID) [PMID 34709727]; EXOC4 (BioGRID) [PMID 34709727]; EXTL3 (BioGRID) [PMID 34709727]; FAF2 (BioGRID) [PMID 34709727]; FAM209A (IntAct/BioGRID) [PMID 32296183]; FAM234B (BioGRID) [PMID 34709727]; FANCD2 (BioGRID) [PMID 34709727]; FAR1 (BioGRID) [PMID 34709727]; FAT1 (BioGRID) [PMID 34709727]; FKBP8 (BioGRID) [PMID 34709727]; FLOT2 (BioGRID) [PMID 34709727].
TMPRSS4 interacts with FNDC3A (BioGRID) [PMID 34709727]; FNDC9 (IntAct/BioGRID) [PMID 32296183]; GAA (BioGRID) [PMID 34709727]; GALNT2 (BioGRID) [PMID 34709727]; GBA1 (BioGRID) [PMID 34709727]; GGH (BioGRID) [PMID 34709727]; GLA (BioGRID) [PMID 34709727]; GNAI3 (BioGRID) [PMID 34709727]; GNAS (BioGRID) [PMID 34709727]; GNS (BioGRID) [PMID 34709727]; GOLGB1 (BioGRID) [PMID 34709727]; GPI (BioGRID) [PMID 34709727]; GPX8 (IntAct/BioGRID) [PMID 32296183]; GRID2 (BioGRID) [PMID 34709727]; GRIPAP1 (BioGRID) [PMID 34709727]; HEXB (BioGRID) [PMID 34709727]; HLA-A (BioGRID) [PMID 34709727]; HLA-C (BioGRID) [PMID 34709727]; HLA-DQB1 (BioGRID) [PMID 34709727]; HMOX2 (BioGRID) [PMID 34709727]; HS6ST2 (BioGRID) [PMID 34709727]; HSD17B12 (BioGRID) [PMID 34709727]; HSP90B1 (BioGRID) [PMID 34709727]; IGF1R (BioGRID) [PMID 34709727]; INF2 (BioGRID) [PMID 34709727].
TMPRSS4 interacts with INSR (BioGRID) [PMID 34709727]; IPO5 (BioGRID) [PMID 34709727]; ITGA6 (BioGRID) [PMID 34709727]; ITGA7 (BioGRID) [PMID 34709727]; ITGAV (BioGRID) [PMID 34709727]; ITM2B (BioGRID) [PMID 34709727]; ITM2C (BioGRID) [PMID 34709727]; ITPR1 (BioGRID) [PMID 34709727]; ITPR3 (BioGRID) [PMID 34709727]; JAG2 (BioGRID) [PMID 34709727]; JPH1 (BioGRID) [PMID 34709727]; KASH5 (IntAct/BioGRID) [PMID 25416956]; LAMP1 (BioGRID) [PMID 34709727]; LMNA (BioGRID) [PMID 24623722]; LNPEP (BioGRID) [PMID 34709727]; LNPK (BioGRID) [PMID 34709727]; LONP1 (BioGRID) [PMID 34709727]; LRIG1 (BioGRID) [PMID 34709727]; LRIG2 (BioGRID) [PMID 34709727]; LRIG3 (BioGRID) [PMID 34709727]; LRRC59 (BioGRID) [PMID 34709727]; LTN1 (BioGRID) [PMID 34709727]; MACO1 (BioGRID) [PMID 34709727]; MAIP1 (BioGRID) [PMID 34709727]; MAN1B1 (BioGRID) [PMID 34709727].
TMPRSS4 interacts with MAN2A1 (BioGRID) [PMID 34709727]; MEGF8 (BioGRID) [PMID 34709727]; MET (BioGRID) [PMID 34709727]; MFGE8 (BioGRID) [PMID 34709727]; MGRN1 (BioGRID) [PMID 34709727]; MIB1 (BioGRID) [PMID 34709727]; MICOS13 (BioGRID) [PMID 34709727]; MMGT1 (BioGRID) [PMID 34709727]; MON2 (BioGRID) [PMID 34709727]; MOSPD2 (BioGRID) [PMID 34709727]; MPDU1 (BioGRID) [PMID 34709727]; MPRIP (BioGRID) [PMID 34709727]; MTHFD1L (BioGRID) [PMID 34709727]; MTHFR (BioGRID) [PMID 34709727]; MXRA7 (BioGRID) [PMID 34709727]; NAMPT (BioGRID) [PMID 34709727]; NCR3LG1 (BioGRID) [PMID 34709727]; NDC1 (BioGRID) [PMID 34709727]; NDUFA4 (BioGRID) [PMID 34709727]; NDUFA5 (BioGRID) [PMID 34709727]; NDUFA9 (BioGRID) [PMID 34709727]; NDUFAF4 (BioGRID) [PMID 34709727]; NDUFS1 (BioGRID) [PMID 34709727]; NDUFS3 (BioGRID) [PMID 34709727]; NDUFS7 (BioGRID) [PMID 34709727].
TMPRSS4 interacts with NEU1 (BioGRID) [PMID 34709727]; NGLY1 (BioGRID) [PMID 34709727]; NME3 (BioGRID) [PMID 34709727]; NPC1 (BioGRID) [PMID 34709727]; NPTX1 (BioGRID) [PMID 34709727]; NSDHL (BioGRID) [PMID 34709727]; NXPH4 (BioGRID) [PMID 34709727]; OSBP (BioGRID) [PMID 34709727]; P4HA1 (BioGRID) [PMID 34709727]; PCDH19 (BioGRID) [PMID 34709727]; PCDHGB5 (BioGRID) [PMID 34709727]; PCDHGC3 (BioGRID) [PMID 34709727]; PCSK6 (BioGRID) [PMID 34709727]; PDHX (BioGRID) [PMID 34709727]; PDIA4 (BioGRID) [PMID 34709727]; PFKL (BioGRID) [PMID 34709727]; PFKM (BioGRID) [PMID 34709727]; PFKP (BioGRID) [PMID 34709727]; PGRMC1 (BioGRID) [PMID 34709727]; PLD3 (BioGRID) [PMID 34709727]; PLXNA1 (BioGRID) [PMID 34709727]; PLXNA2 (BioGRID) [PMID 34709727]; PLXNA3 (BioGRID) [PMID 34709727]; PLXNB2 (BioGRID) [PMID 34709727]; PON2 (BioGRID) [PMID 34709727].
TMPRSS4 interacts with POR (BioGRID) [PMID 34709727]; PREB (BioGRID) [PMID 34709727]; PTGFRN (BioGRID) [PMID 34709727]; PTK7 (BioGRID) [PMID 34709727]; PURA (BioGRID) [PMID 34709727]; PUS1 (BioGRID) [PMID 34709727]; PVR (BioGRID) [PMID 34709727]; QSOX2 (BioGRID) [PMID 34709727]; RAB10 (BioGRID) [PMID 34709727]; RAB1B (BioGRID) [PMID 34709727]; RAB3GAP1 (BioGRID) [PMID 34709727]; RAB6A (BioGRID) [PMID 34709727]; RAB9A (BioGRID) [PMID 34709727]; RABL3 (BioGRID) [PMID 34709727]; RAD50 (BioGRID) [PMID 34709727]; RASGRP4 (IntAct/BioGRID) [PMID 32296183]; RBM15 (BioGRID) [PMID 34709727]; RCN1 (BioGRID) [PMID 34709727]; RHOT1 (BioGRID) [PMID 34709727]; RHOT2 (BioGRID) [PMID 34709727]; RNF149 (BioGRID) [PMID 34709727]; RPL7L1 (BioGRID) [PMID 34709727]; RPS6KA3 (BioGRID) [PMID 34709727]; RRM2B (BioGRID) [PMID 34709727]; RTN3 (BioGRID) [PMID 34709727].
TMPRSS4 interacts with S100A7 (BioGRID) [PMID 34709727]; S100A8 (BioGRID) [PMID 34709727]; S100A9 (BioGRID) [PMID 34709727]; SCARB1 (BioGRID) [PMID 34709727]; SCARB2 (BioGRID) [PMID 34709727]; SCO1 (BioGRID) [PMID 34709727]; SCO2 (BioGRID) [PMID 34709727]; SEC61A1 (BioGRID) [PMID 34709727]; SEMA6A (BioGRID) [PMID 34709727]; SFXN1 (BioGRID) [PMID 34709727]; SFXN4 (BioGRID) [PMID 34709727]; SIGLEC12 (IntAct/BioGRID) [PMID 32296183]; SLC25A10 (BioGRID) [PMID 34709727]; SLC25A13 (BioGRID) [PMID 34709727]; SLC25A4 (BioGRID) [PMID 34709727]; SLC38A1 (BioGRID) [PMID 34709727]; SLC39A14 (BioGRID) [PMID 34709727]; SLC9A1 (BioGRID) [PMID 34709727]; SLIT2 (BioGRID) [PMID 34709727]; SMCR8 (BioGRID) [PMID 34709727]; SMPD4 (BioGRID) [PMID 34709727]; SPCS2 (BioGRID) [PMID 34709727]; SPTB (BioGRID) [PMID 34709727]; SPTLC1 (BioGRID) [PMID 34709727]; SRP54 (BioGRID) [PMID 34709727].
TMPRSS4 interacts with SRP9 (BioGRID) [PMID 34709727]; SSBP1 (BioGRID) [PMID 34709727]; STBD1 (BioGRID) [PMID 34709727]; STC2 (BioGRID) [PMID 34709727]; STEAP3 (BioGRID) [PMID 34709727]; STX17 (BioGRID) [PMID 34709727]; STX18 (BioGRID) [PMID 34709727]; STX5 (BioGRID) [PMID 34709727]; STX8 (BioGRID) [PMID 34709727]; SULF2 (BioGRID) [PMID 34709727]; SUSD3 (IntAct/BioGRID) [PMID 32296183]; SYNE1 (BioGRID) [PMID 34709727]; SYNE2 (BioGRID) [PMID 34709727]; SYNE4 (IntAct/BioGRID) [PMID 25416956]; TAPT1 (BioGRID) [PMID 34709727]; TCTN3 (BioGRID) [PMID 34709727]; TDP1 (BioGRID) [PMID 34709727]; TELO2 (BioGRID) [PMID 34709727]; TEX2 (BioGRID) [PMID 34709727]; TEX264 (BioGRID) [PMID 34709727]; TF (BioGRID) [PMID 34709727]; TFRC (BioGRID) [PMID 34709727]; TGFBR1 (BioGRID) [PMID 34709727]; TIMM21 (BioGRID) [PMID 34709727]; TM9SF1 (BioGRID) [PMID 34709727].
TMPRSS4 interacts with TM9SF2 (BioGRID) [PMID 34709727]; TM9SF3 (BioGRID) [PMID 34709727]; TMEM106B (BioGRID) [PMID 34709727]; TMEM131 (BioGRID) [PMID 34709727]; TMEM132E (BioGRID) [PMID 34709727]; TMEM199 (BioGRID) [PMID 34709727]; TMEM30A (BioGRID) [PMID 34709727]; TMEM59 (BioGRID) [PMID 34709727]; TMEM79 (IntAct/BioGRID) [PMID 25416956]; TMX1 (BioGRID) [PMID 34709727]; TMX3 (BioGRID) [PMID 34709727]; TNPO1 (BioGRID) [PMID 34709727]; TOMM22 (BioGRID) [PMID 34709727]; TOR1AIP2 (BioGRID) [PMID 34709727]; TRMT10C (BioGRID) [PMID 34709727]; TTC13 (BioGRID) [PMID 34709727]; TTI1 (BioGRID) [PMID 34709727]; TYMP (BioGRID) [PMID 34709727]; UBE2J1 (BioGRID) [PMID 34709727]; UBXN4 (BioGRID) [PMID 34709727]; UFL1 (BioGRID) [PMID 34709727]; UNC5C (BioGRID) [PMID 34709727]; VAMP2 (BioGRID) [PMID 34709727]; VDAC1 (BioGRID) [PMID 34709727]; VDAC3 (BioGRID) [PMID 34709727].
TMPRSS4 interacts with VEZT (BioGRID) [PMID 34709727]; VRK2 (BioGRID) [PMID 34709727]; WDR1 (BioGRID) [PMID 34709727]; WDR41 (BioGRID) [PMID 34709727]; WLS (BioGRID) [PMID 34709727]; XPO5 (BioGRID) [PMID 34709727]; XPOT (BioGRID) [PMID 34709727]; YARS1 (BioGRID) [PMID 34709727]; YTHDF2 (BioGRID) [PMID 34709727]; YTHDF3 (BioGRID) [PMID 34709727].